Gene list: transcription initiation from RNA polymerase II promoter (GO:0006367)
Species: Caenorhabditis elegans
Database: WormEnrichr library GO Biological Process 2018
Set type: genes annotated to a Gene Ontology biological process

Genes (19):
B0336.13, gtf-2A2, gtf-2E1, gtf-2E2, mdt-6, rpb-4, rpb-7, rpb-9, sna-1, taf-11.1, taf-11.2, taf-11.3, taf-12, taf-2, taf-6.1, taf-6.2, taf-7.1, taf-7.2, xpb-1
